Phenotype: polar body number defective early emb
Species: Caenorhabditis elegans
Database: WormBase phenotype annotations
Description: Polar body number is abnormal in the inviable one- to four-cell embryo.
Identifier: WBPhenotype:0001145
Parent terms: is a polar body number size early emb

Genes whose perturbation gives this phenotype (11):
- air-2 (Aurora/IPL1-related protein kinase 2): (RNAi) WBPaper00004303
- apc-11 (Anaphase-promoting complex subunit 11): (RNAi) WBPaper00006387
- bir-1 (Chromosomal passenger complex protein bir-1): (RNAi) WBPaper00004303
- emb-30 (Abnormal embryogenesis protein 30): (allele) WB:WBVar00145384
- erh-2 (Enhancer of rudimentary homolog 2): (RNAi) WBPaper00006387
- kca-1 (Kinesin Cargo Adaptor): (RNAi) WBPaper00025176
- klc-1 (Kinesin light chain): (RNAi) WBPaper00025176
- klc-2 (Kinesin light chain): (RNAi) WBPaper00025176
- rbx-1 (RING-box protein 1): (RNAi) WBPaper00006387
- sep-1 (Separin homolog sep-1): (RNAi) WBPaper00005823
- unc-116 (Kinesin heavy chain): (RNAi) WBPaper00025176
